Organism: Macaca mulatta
Source: Gene Ontology annotations
Aspect: biological process
Evidence codes: IEA electronic annotation

Genes annotated directly (3):
- BMP4 (bone morphogenetic protein 4): involved in, IEA
- IHH (Indian hedgehog signaling molecule): involved in, IEA
- TMEM131L (transmembrane 131 like): involved in, IEA

GO term: negative regulation of immature T cell proliferation in thymus
Any process that stops, prevents, or reduces the frequency, rate or extent of immature T cell proliferation in the thymus.
Identifier: GO:0033088
Synonyms: negative regulation of thymic T cell proliferation; negative regulation of thymocyte cell proliferation; negative regulation of thymocyte proliferation
Parent terms: is a regulation of immature T cell proliferation in thymus; is a negative regulation of T cell differentiation in thymus; is a negative regulation of immature T cell proliferation
Regulates: negatively regulates immature T cell proliferation in thymus
